Organism: Drosophila melanogaster
Source: Gene Ontology annotations
Aspect: molecular function
Evidence codes: IBA biological aspect of ancestor

Genes annotated directly (1):
- Sirt1 (Sirtuin 1): enables, IBA

GO term: histone H3K14 deacetylase activity, NAD-dependent
Catalysis of the reaction: histone H3 N6-acetyl-L-lysine (position 14) + NAD+ + H2O = histone H3 L-lysine (position 14) + 2''-O-acetyl-ADP-D-ribose + nicotinamide. This reaction transfers an acetyl group attached to a lysine residue in H3K14 to NAD, producing nicotinamide.
Identifier: GO:0032041
Synonyms: NAD-dependent histone deacetylase activity (H3-K14 specific); NAD-dependent histone H3-K14 deacetylase activity; NAD-dependent histone H3K14 deacetylase activity
Parent terms: is a histone deacetylase activity, NAD-dependent; is a histone H3K deacetylase activity
